Organism: Saccharomyces cerevisiae S288C
Source: Alliance of Genome Resources disease annotations
Evidence codes: IEA electronic annotation

Associated genes (1):
- CWH43 (Cwh43p): implicated via orthology, IEA based on Cwh43 (Mmu)

Disease: normal pressure hydrocephalus
A communicating hydrocephalus characterized by normal cerebrospinal fluid pressure, gait instability, cognitive decline, and impaired bladder control. Onset is usually in late adulthood.
Identifier: DOID:1572
Synonyms: Hakim's syndrome; Hakim syndrome; low pressure hydrocephalus; NPH; NPH (normal pressure hydrocephalus)
Parent terms: is a hydrocephalus; is a communicating hydrocephalus
